# acetylglutamate kinase activity

Organism: Sus scrofa
Source: Gene Ontology annotations
Aspect: molecular function
Evidence codes: IEA electronic annotation

Catalysis of the reaction: ATP + N-acetyl-L-glutamate = ADP + N-acetyl-L-glutamate-5-phosphate.

Genes annotated directly (1):
- NAGS (N-acetylglutamate synthase): enables, IEA

Identifier: GO:0003991
Parent terms: is a kinase activity; is a phosphotransferase activity, carboxyl group as acceptor
